Organism: Homo sapiens
Source: Harmonizome dataset COMPARTMENTS Text-mining Protein Localization Evidence Scores 2025
Set type: cellular component
Association: protein-cellular component associations from automated text-mining of biomedical literature
Measurement: association by text-mining

Genes (1000):
NEFL NEFH NEFM PRG2 SYP GFAP ENO2 INA RBFOX3 METAP2 NES NGF BDNF GAP43 AIF1 OLIG2 S100B TARDBP UCHL1 TH APP SH2D3C MAPT SOD1 CALB1
CALB2 NEU2 MAG NTF3 TAC1 MOG TUBB3 ISL1 SNCA PVALB SYN1 POU4F1 CHGA FBF1 CD68 CDK5 NGFR SOX10 FUS PXDNL NCAM1 CNTF NTRK1 DES CD34
SV2A TRPV1 GAPDH CASP3 NTRK2 THY1 PAX6 CNTNAP1 CD99 SOX2 LLGL1 DCX PLP1 SYN2 CPAMD8 MAP1B NPY KRT20 NTRK3 SYN3 SLC17A7 PTPRC ACHE PECAM1 CD99L2
SST IL6 EGF KIF5A PDGFRA AKT1 SHH IL1B NEUROD1 APOE POU4F2 IGF1 P2RX3 MYO7A SLC17A6 SMN1 STMN2 SMN2 SLC18A3 NFASC CHI3L1 TNF SNAP25 GALC NTF4
NEUROG2 INS SYNM DBH NRG1 TP53 POU5F1 GAN ITGAM NEUROG1 MYH14 ELAVL3 KIT SPTAN1 CTBP2 GSK3B SLC1A2 SCN8A CNTN2 CREB1 SCN10A PRX EGR2 DPYSL2 NANOG
SEMA3A BCL2 ASCL1 TGFB1 FN1 NF1 MYOG NRCAM GAD2 JUN FGF8 ATF3 SOX1 PHOX2B PSEN1 NRGN IL10 MTOR SNCG RBPMS BACE1 NKX2-2 GAD1 MAPK3 SMARCB1
IFNG MRGPRD CD4 NKX2-1 OLIG1 GALP EWSR1 YWHAQ AGRN OMG ELAVL4 SLC1A3 CCL2 CALM3 GLUL CTNNB1 TBR1 VIM LINGO1 KRT7 CALML3 ALS2 RTN4 L1CAM PRNP
CALML6 CALML4 FGF4 CALML5 MPZL1 FGF13 MNX1 GRN UBQLN2 CD8A NTN1 FOS FGF9 IDH1 FGF10 PIK3CA NANOS1 TREM2 FGF17 RHOA GLB1 FGF3 DCTN1 VSX2 PIK3CG
OPN4 B3GAT1 FGF5 SYT2 POMC CD44 FGF20 FGF7 HSPB1 DNTT FGF22 PRKN PIK3CB FGF18 MUSK MYC PHF1 FGF6 FGF16 CHIT1 KRT8 SCN9A MYOD1 ENG GRIN2B
ATOH1 MSI1 TRPM8 TRPA1 RELN SLC6A3 SARM1 LHX3 MYCN SYT1 SACS VWF PTEN CALCA PARK7 KLC1 PRKACB RTN4R PAX3 PRKACG SOX9 EGFR PAX2 ISL2 SPTBN4
EPHA4 SPRED1 MMP9 VCP PLEC PIEZO2 POU4F3 MRC1 SDF4 CYCS PAX7 ATXN2 GFRA2 HSPA4 LIF MOBP GRIA1 RCVRN GRIN2A TUBA4A FABP7 PROM1 ANK3 PDGFRB STAT3
SQSTM1 SATB2 SLC32A1 SCN11A RNMT VSNL1 RAPSN NF2 NT5E KCNA1 HSPB3 IL1A GJB1 WNT1 PXMP2 POU3F1 CXXC1 HSPB2 IL17F KCNA2 AVIL TRIM26 GDAP1 BMP4 KLF4
PFN1 CD163 OPTN IL4 SPAST BFSP1 GRIA2 OTX2 DDC SYNC BAX KRT18 ATRX DNAH8 VAPB KIF1A CKB CAMK2A ITGB1 CDH2 FUT4 CHMP2B NR4A2 SLC17A8 CST3
CAPN2 KLC3 SETX LRRK2 CXCL12 CLDN11 PEMT PPP1R1B GFRA1 IFNB1 KIF5C SERPINA3 NMNAT2 GJA1 CX3CR1 BRAF TINAGL1 KCNA3 NOG BCHE PRKCA PSEN2 CFL2 UCMA CKM
RET SPG11 MAOB CHI3L2 ASIC3 ARTN PINK1 EPX MYBPH PHOX2A PCNA CTSD CKMT2 CXCR4 CKMT1B CDK5R1 NDEL1 FGFR1 SRC TUBB2A SNCB NKX6-2 ALDH1L1 STMN1 KLC4
TMEM119 TRPV4 SCN2A FOXG1 KCNJ10 TPPP CLU TLR4 EFNB2 NRN1 SLIT3 HDAC6 KIAA1549 CXCL13 SNCAIP DOK7 RIPK2 RHOD CNTNAP2 LAMP1 EFNA5 CXCL8 FYN TUB SCN1A
SPTBN1 HNRNPA1 VAMP2 SLC18A2 CX3CL1 ANK2 PIK3C3 MB POU3F2 NRTN PTGS2 MFN2 NRP1 DBN1 H3C13 CDC42 TUBB4A ETV1 CALD1 KIF1B CEACAM5 ARHGEF28 H3-4 FOXP1 HSPB8
IL2 H3-5 H3-7 KIF5B DST PTPRZ1 HMOX1 CHRM2 CA4 FOXP2 DMD FIG4 GCG MAPRE3 PRKCG SEMA3F HIF1A HOMER1 CCL3 ATOH7 VAMP1 NOTCH1 CAPN1 PPY UNC13A
INSM1 PTPRS ESR1 CSF1R CXCL10 FMR1 VCAM1 BCAN B2M ACAN EPHA1 S100A6 FGF1 ERBB2 CCND1 ALCAM CARTPT TRIM2 DAG1 CHRNA1 HSP90AA1 HSPA8 NKX6-1 NMNAT1 RLBP1
LOC124905743 EOMES ICAM1 PPARG HSP90AB1 GLDN FCGR3B CSF3 GATA3 ADCYAP1 CSF2 OPALIN P2RX2 ANGPT1 NFKB1 MATR3 SH3TC2 SOX11 KDR GJC2 AGER P2RY12 DLX2 CCL5 NCAN
CADM4 CADM3 GRIA4 HES5 EFNB3 SIRT1 WT1 TUBB2B GPHN PLAT POTEF GJB6 SCN3A TUBB4B FOXA2 MAPK8 NRXN1 CNTN1 ERBB3 BCL2L1 SLC2A1 GPX3 ADD1 VCL BMP7
TACR1 GPX7 KRT14 CSRP1 MYO5A EGR1 PITX3 TSC2 EIF2AK3 BHLHE22 CSPG4 LGALS3 GFRA3 WNT3A TUBB6 LOX GPX2 KRT19 LIN28A DYNC1H1 CD19 GPX5 SIX3 GPX6 TUBA1A
GSN GPX8 MSX1 PNMA3 PPARGC1A CLDN5 CASP9 TSPO FZR1 KCNG4 GRM5 CUX1 EN1 RGMA CDKN2A GSR FOXP3 C3 ADD2 BIN1 MMEL1 TJP1 CDH17 IL13 HOXB1
CTRL EPHB1 PRL EFNB1 PLXNA2 OMP BFSP2 CHGB KNG1 GLI1 RIC8B LHX1 ANPEP ATXN3 CCR2 PLXNA1 LMNB1 HPRT1 PNPLA6 DCTN2 IGF2 RNF7 PTN LIMK1 MAPK8IP1
BGLAP KCNQ2 EDN1 CANX EMX1 FLNA SNPH CASP6 OCM ETV4 CA2 CHCHD10 ASIC2 YWHAZ SCG2 NLGN1 GSK3A MAOA BECN1 CD86 IDH2 SCIN CACNA1B ADD3 KCND2
HNRNPR MYT1L VGF BMP2 TFRC TTR OXT MAP1LC3B NRP2 RPS6KB1 KRT5 HNRNPA2B1 CRABP1 VDAC1 HDAC9 CACNA1A SEMA6A ENO1 DNM1L CRX NANOS3 HAND2 DPYSL3 SERPINA1 MAP2K1
NRXN2 SLC6A4 CAMK4 IGHMBP2 SIGMAR1 ANG TGFA S100A1 MYH6 TRAK1 FASLG LMX1B TBK1 CHRNG ASPA OPRM1 KIF3A ERBB4 ZIC1 SORT1 PCP4 MMP2 DICER1 SLC12A5 MARCKS
SOD2 PURA PHC3 ERMN DYRK1A CRH CSF1 ANK1 ITGAX FXN EFNA2 NEO1 STXBP1 SHANK3 ESR2 NFE2L2 ANXA5 TUBB8 EZR MYF5 MAPK1 TUBB CALR CRMP1 NTS
MCAM TRPV2 ADAM10 IGLON5 CRYAB MGMT HSPA5 MYRF PSPN GRIK1 UTRN TYR SRY GBX2 SPG7 EPHB2 SRXN1 MAPK14 PLXNA4 TNFRSF21 MECP2 LHX2 RD3 TNFRSF1A PGK1
SPARC KITLG OGA NFIA GAST KIF21A NEK1 CALCB PLXNA3 ANO1 CTSB FST PDYN ROBO1 IGF1R PENK ACTG1 SLIT2 S100G HCRT TFAP2A TERT TAFA1 TEK SLCO6A1
LNP1 DRD2 HGFAC LAMP2 UBE4B TIA1 COMT KRT17 ALK DISC1 DNM1 KCNA4 DLX5 JAG1 PTCH1 NLGN3 ATP13A2 FLT1 MACF1 SEMA3B NOTCH3 TLR2 MAPK11 MAPK8IP3 SV2B
HMGB1 CACNA1H FGFR2 CASP8 RPS6 OCLN INSR GBA1 ATXN3L IL18 RTN4RL2 CDK4 MED12 GABRA1 EFNA4 CCL4 CLDN1 NEUROD2 NR3C1 PCDHA4 GPR17 LEP SERPINI1 PRDX2 PLA2G6
CLDN7 BASP1 EYA1 ROBO3 CHODL REEP1 MSN YWHAG MDM2 RDX PFN4 CDPF1 CD9 RUNX2 LMNA HCN4 NDNF CDKN1B CRYM RHOT1 DPYSL5 EFNA3 ATXN1 TNFRSF19 PFN3
H3-3B CYBB NPTX2 MAPK13 CTSS HNRNPDL KLK6 MAPK12 APLP1 OTX1 TGFB2 TIMP1 SOX3 MTMR2 ARR3 ALDH1A2 EFNA1 METAP1 KLF7 CXCL1 CASP1 TBP PKN1 HCLS1 SORL1
VPS54 PRDM12 FGFR3 GRIA3 CTRB2 IDE KIFAP3 TUBA8 SEMA5A NLGN2 PAX5 PHGDH CTRB1 CTTN DLC1 ALPL DNAJB1 ATG7 EPOR HDAC1 STAT6 NECAB2 STX1A MYH2 ITPR1
GRIN2D DEPDC5 RARS1 HNRNPC CAMK2B TOMM20 RYR1 CPLX1 ROBO2 RABIF OTOF SEMA3E PLS3 TLX3 FXR2 CAMK2G SOX17 TTBK1 NMNAT3 TNFRSF8 NTNG2 VTN HTR1A PMP2 PIEZO1
SLC6A1 TUBA1B KCNS1 MITF ALPG NEUROD4 CDK2 COL18A1 SLC16A1 FSCN1 GATA4 SHANK1 NLGN4X ROCK2 MMP3 PDGFA CYP27A1 VCAN DLX1 CACNA1D LMX1A FOXD3 APOD C1QA H1-0
CEND1 MPO LGI1 CDX2 STUB1 PPIA IRS1 SHANK2 GRM1 HBEGF CD40 CADM1 DSCAM LITAF PAX8 RTN3 RAB5A FCGR2B STAT1 LRTOMT RBM45 FXR1 NUTM1 ERVW-1 ABCG2
APLP2 KCNC3 FREM3 SEMA3C MAP3K12 GRIN2C WNT5A SP8 IL5 TCHP PNMA2 SLC1A1 ALPP YWHAE CCR5 POU3F4 TRIM46 SLC26A5 CP CCL11 ULK1 SMOX ID2 GNRH1 CDH8
DPP6 HSPA1B PXDN PLG DRD1 CDH5 C1D CCN2 DLGAP1 MAP1S CHIA ITIH4 EDN3 NEUROD6 ELAVL2 PKM LSM2 PDPN KCND3 FZD9 CACNA1C DNM2 HLA-DRB1 KCNJ6 PITX2

Gene list: Neurofilament
A type of intermediate filament found in the core of neuronal axons. Neurofilaments are heteropolymers composed of three type IV polypeptides: NF-L, NF-M, and NF-H (for low, middle, and high molecular weight). Neurofilaments are responsible for the radial growth of an axon and determine axonal diameter. (Gene Ontology, GO_0005883)
Link: http://amigo.geneontology.org/amigo/term/GO:0005883
